# PTPRN

Organism: Homo sapiens
Source: Enrichr library BioPlex 2017
Set type: proteins that physically interact with the named protein or belong to its complex
Resource: http://bioplex.hms.harvard.edu/

Genes (10):
ADPGK CCDC51 CYB5D2 HLA-F MFSD8 MICAL2 PLA2G7 PTPRN2 SGSM2 TMEM214
